# autosomal dominant intellectual developmental disorder 55

Organism: Homo sapiens
Source: Rat Genome Database disease ontology annotations
Evidence codes: IAGP association of genotype and phenotype

An autosomal dominant intellectual developmental disorder that is characterized by onset of myoclonic seizures in the first years of life, global developmental delay, intellectual disability, speech delay and ataxic gait that has material basis in heterozygous mutation in the NUS1 gene on chromosome 6q22.

Genes annotated directly (1):
- NUS1 (NUS1 dehydrodolichyl diphosphate synthase subunit): IAGP from ClinVar; IAGP from OMIM; IAGP from ClinVar PMID:16199547; 2 more

Identifier: DOID:0080227
Synonyms: autosomal dominant intellectual developmental disorder 55 with seizures; autosomal dominant mental retardation 55; autosomal dominant mental retardation 55 with seizures; INTELLECTUAL DISABILITY, AUTOSOMAL DOMINANT 55, WITH SEIZURES; MRD55
Parent terms: is a autosomal dominant intellectual developmental disorder
